# Nephron Epithelial Cell Kidney Human

Organism: Homo sapiens
Source: Enrichr library CellMarker 2024
Set type: marker genes of a cell type
Resource: http://bio-bigdata.hrbmu.edu.cn/CellMarker/

Genes (23):
ATP6V0D2, AVPR2, CLCNKB, CLDN16, CLDN8, KCNJ1, KRT23, PODXL, PTPRO, SAA1, SLC12A1, SLC13A3, SLC16A9, SLC17A3, SLC22A7, SLC22A8, SLC26A4, SLC34A1, SLC4A1, SLC7A13, SLC8A1, VCAM1, WT1
